Organism: Homo sapiens
Source: DisGeNET, all sources
Class: Finding

Score 0.1 to 0.3 (171):
ABL1, AGL, JAG1, RERE, BCR, BRAF, CENPF, CHN1, ERCC8, COL3A1, CREBBP, CRKL, CTBP1, DHPS, DPYD, ATN1, DYRK1A, EEF1A2, EP300, ERCC1, ERCC2, ERCC4, ERCC6, BPTF, FBN1,
FBN2, FLII, FMR1, GABRD, GATA4, GJA1, GJA5, GJA8, GRIA3, GRIN2B, IGF1R, KCNQ2, KCNQ3, SMAD4, MECP2, MEF2C, MEIS2, MIPEP, MYH3, NDP, NFIX, NGF, NTRK1, OCRL, OPHN1,
PAK1, PIK3CA, PIK3R1, PLEC, POU1F1, PPP2R5D, MAPK1, PRPS1, PSMD12, PYCR1, SCN2A, SCN8A, SKI, SON, SRC, SSR4, STAT3, STIM1, CDKL5, TAF1, TAFAZZIN, TBCE, TBX15, TCF4, TCF20,
UBE2A, UBE3A, XRCC4, ALMS1, HMGA2, KDM5C, TRRAP, KCNAB2, SYNGAP1, AP1S2, CACNA1G, FIBP, TRIP12, HDAC4, TMEM94, ZEB2, ARNT2, MAFB, FARSB, DNM1L, HUWE1, STAG1, SLC9A6, DEAF1, SLC35A1,
RAI1, SEPTIN9, SRCAP, POLR3A, PUF60, RAB3GAP1, EMC1, IQSEC2, MAPK8IP3, CAMTA1, MED13L, EXOSC2, CRB1, LEMD3, SIN3A, ZBTB20, GPKOW, DCPS, KCNK4, TPRKB, SBDS, WAC, ACTL6B, LARP7, OTUD6B,
PRMT7, PUS7, ATAD3A, OSGEP, IARS2, HHAT, HDAC8, KMT2E, RARS2, GATAD2B, KIDINS220, HACE1, PIEZO2, PRDM16, TMEM237, THOC6, TBL1XR1, FBXO31, UBA5, TTI2, FBXO11, TRIM8, LAS1L, ZRANB3, PHF6,
COL25A1, SLC9A7, ORAI1, PIGY, SHANK3, HS6ST2, TMEM67, ALKBH8, GORAB, TBCK, PRRT2, TBC1D20, DIS3L2, GSC, HYLS1, EBF3, NALCN, SH3PXD2B, KIF7, CRPPA, NPHP3-ACAD11

Disease: Sunken eyes
UMLS: C0423224
